Organism: Gallus gallus
Source: Gene Ontology annotations
Aspect: molecular function
Evidence codes: IBA biological aspect of ancestor; IEA electronic annotation; ISS sequence or structural similarity

Genes annotated directly (2):
- CISD1 (CDGSH iron sulfur domain 1): enables, IBA; IEA
- GOT1 (glutamic-oxaloacetic transaminase 1): enables, IEA; ISS

GO term: L-cysteine:2-oxoglutarate transaminase activity
Catalysis of the reaction: L-cysteine + 2-oxoglutarate = 2-oxo-3-sulfanylpropanoate + L-glutamate.
Identifier: GO:0047801
Synonyms: cysteine transaminase activity; L-cysteine:2-oxoglutarate aminotransferase activity
Parent terms: is a amino acid transaminase activity
